Organism: Mus musculus
Source: Enrichr library miRTarBase 2017
Set type: experimentally supported targets of a microRNA
Resource: http://mirtarbase.mbc.nctu.edu.tw/

Genes (10):
Ppara, Slc17a6, Zc3h11a, Myl6b, Fam168b, Lpl, Tjp3, Sh3rf2, Ing3, Runx1t1

Set: mmu-miR-467b-5p
